# positive regulation of developmental pigmentation

Organism: Rattus norvegicus
Source: Gene Ontology annotations
Aspect: biological process
Evidence codes: ISO sequence orthology

Any process that increases the frequency, rate or extent of the developmental process that results in the deposition of coloring matter in an organism.

Genes annotated directly (2):
- Bax (BCL2 associated X, apoptosis regulator): acts upstream of or within, ISO
- Bcl2 (BCL2, apoptosis regulator): acts upstream of or within, ISO

Further genes annotated to more specific terms (6):
Adamts20, Adamts9, Bloc1s5, Bloc1s6, Kitlg, Zeb2

Identifier: GO:0048087
Synonyms: up regulation of developmental pigmentation; up-regulation of developmental pigmentation; upregulation of developmental pigmentation
Parent terms: is a regulation of developmental pigmentation; is a positive regulation of biological process
Regulates: positively regulates developmental pigmentation
Child terms with annotated genes: positive regulation of pigment cell differentiation (7)
